# HMGA2 (high mobility group AT-hook 2)

Organism: Homo sapiens
Source: ChEA3 tissue library, endocrine glands
Content: genes co-expressed with the factor in samples of this tissue

Co-expressed genes (300):
TGFA, CD44, NRP2, IFNE, NT5E, MRC2, PLAU, IFNA1, MECOM, GALNT7, TREM1, CNIH3, STK32A, TM4SF1, SLIT1, SHROOM4, NFE2L3, ITGA3, ETV5, DCBLD2, FN1, DPYSL3, SLC39A10, KCNN4, FMNL2,
TAFA2, HDAC9, DUSP5, TENM1, SCEL, LMO1, IGKV1OR-2, SIGLEC15, SLC14A1, CLDN1, PLOD2, UACA, ADAM19, LAMB3, CCND1, IFNWP19, HIP1, ARL4C, KRT8P19, CAMK2N1, ADGRF1, SEMA4B, IFNWP2, HS6ST2, ANXA1,
CA12, RPL21P104, RNF133, PCSK2, NECTIN3, MAP4K4, RP11-1036E20.7, RGMB, PCDHGC5, SLC20A1, OR5BB1P, TBC1D2, CCDC14, SNX25, DUX4L52, CNGA3, PTPRU, OR5BR1P, RAP1AP, NPBWR1, STC1, NPTXR, OR5AN2P, PTCHD4, EDNRA,
CTSC, G0S2, RP11-471N19.1, FAM20A, DPY19L1, KIAA0408, RP5-1166A24.1, RPSAP52, PHLDA1, LRRK2, LRP4, GAPDH, SHISA2, LAMC2, TRDV2, RP1-161N10.1, IL36G, RXRG, SYTL5, OR5AN1, EPS8, DHRS9, SYTL1, AMIGO2, GABRB2,
NFKBIZ, SPOCK1, RUNX2, GALE, AP000647.3, ITGB5, ARHGEF2, CPA6, BNIP3P4, ZNF217, PTK7, RASA3, SHC1, DUSP6, GJB2, LIMK1, CRIPTOP5, P4HA2, DAB1, CDC25B, MICAL2, ADGRL4, EDEM1, CXCL6, AGRN,
PLAUR, XPR1, SLC35F2, ECM1, CSNK1E, PDLIM4, C10orf55, RP11-565J7.1, MET, CYBA, CDCP1, FAM20C, ICAM1, MSN, EFHD2, RP11-1H8.1, RP1-229K20.5, TNFSF15, ADAMTS9, TRAF5, RIN1, SPOCD1, CLGN, CCL20, TMCC3,
ABHD17C, DPRXP2, IFNA13, PHC2, GOLGA8A, S100A16, LAMC1, RP11-541M12.3, NRIP1, BNC1, WDFY1, RP11-787P24.4, CUBNP2, MTNR1B, ICAM5, ACOT12, TAGLN3, SERPINB3, PSD3, SORCS2, RP11-556O9.4, POPDC3, C15orf62, PRSS3, IFNLR1,
SIRPD, OSCAR, PARP14, OR6A2, SLPI, SQOR, TNIK, RAB27A, MYO1E, APLP2, MFGE8, IL37, SLC15A4, PADI3, FKBP10, GLT1D1, ADGRE5, KCNK5, ETV4, GSDME, KPRP, ETV1, LCE1F, PLK3, ACTG1P13,
BASP1, PRDM1, RCC2, DYNLT3P1, HAPLN3, STEAP1, IGHV4-31, ZNF736P9Y, CHST2, TGFBI, PANX1, MAMLD1, RAI14, RP11-578O24.2, CDK17, COL8A1, PKM, RP11-100E13.3, CLDN16, NELL2, ADAMTS14, NPC2, TM4SF19, TMC6, TRIM22,
TOR4A, RP4-576H24.2, SLC22A31, AREG, SIPA1L2, PTPN14, MMP10, PRRG1, RP11-478C1.8, CDH3, PRICKLE1, ITPR3, FXYD5, SDC1, IGF2BP2, RAB7B, SERPINB8, HMGA1, ELK3, FAM111A, TMEM108, GDF15, RP11-753B7.2, KCNF1, CAMP,
RP13-266I11.1, IGBP1P3, NEK6, RP13-104F24.1, SPRY2, ANKS6, MACROD2, YBX1P7, ULBP2, TSPAN4, RP3-384D21.2, RP11-460N11.2, TRNP1, ST8SIA4, LGR5, EFR3A, IMPDH2, ASPNAT, DUSP4, ARHGAP19-SLIT1, BASP1P1, ODAD2, RPL37, IER3, TRPC5,
PSAPL1, IL1B, PASK, CTC-471F3.5, PLEKHG2, TMEM243, LDHA, DOCK9, DGAT2L6, NAB2, IKBKE, ULBP1, CUZD1, ZNF860, CACNA2D4, RP1-138B7.6, DEFB4A, PARP4, RP11-270F18.2, RGS20, RPLP0, BRINP1, FBN3, BNIP3, TM7SF3
